GO term: RAGE receptor binding
Species: Gallus gallus
Database: Gene Ontology annotations
Description: Binding to a RAGE receptor, the receptor for advanced glycation end-products.
Identifier: GO:0050786
Synonyms: advanced glycation end-product receptor binding
Parent terms: is a signaling receptor binding
Aspect: molecular function
Evidence codes: IBA biological aspect of ancestor; IEA electronic annotation

Genes annotated directly (3):
- LOC121107581: enables, IEA
- S100B (S100 calcium binding protein B): enables, IBA; IEA
- HMGB2 (high mobility group box 2): enables, IEA
